microRNA set: Neurofibromatosis 1
Species: Homo sapiens
Database: miEAA, MNDR precursor

microRNAs (9):
- hsa-mir-362
- hsa-mir-370
- hsa-mir-185
- hsa-mir-491
- hsa-mir-10b
- hsa-mir-483
- hsa-mir-193a
- hsa-mir-145
- hsa-mir-143
